# regulation of phosphate transport (GO:0010966)

Organism: Homo sapiens
Source: miEAA, GO Annotations indirect mature

microRNAs (9):
hsa-miR-26b-5p, hsa-miR-3140-3p, hsa-miR-335-5p, hsa-miR-4720-3p, hsa-miR-4804-3p, hsa-miR-491-3p, hsa-miR-548az-5p, hsa-miR-548n, hsa-miR-548t-5p
